# MP_RHINITIS

Organism: Mus musculus
Source: MSigDB 2026.2.Mm, Mammalian Phenotype Ontology

inflammation of the mucous membrane of the nose

Members (10):
- Cacna2d2 (calcium channel, voltage-dependent, alpha 2/delta subunit 2)
- Stk36 (serine/threonine kinase 36)
- Cebpe (CCAAT/enhancer binding protein epsilon)
- Ak7 (adenylate kinase 7)
- Hydin (HYDIN, axonemal central pair apparatus protein)
- Trp73 (transformation related protein 73)
- Ttll1 (tubulin tyrosine ligase-like 1)
- Gpc3 (glypican 3)
- E2f4 (E2F transcription factor 4)
- Cux1 (cut-like homeobox 1)

Exact source: MP:0001867
